Organism: Danio rerio
Source: Alliance of Genome Resources disease annotations
Evidence codes: IEA electronic annotation

Associated genes (1):
- katnb1 (katanin regulatory subunit B1): implicated via orthology, IEA based on KATNB1 (Hsa)

Disease: lissencephaly 6
A microlissencephaly characterized by severe microcephaly, developmental delay, lissencephaly, pachygyria, and hypoplasia of the corpus callosum that has material basis in homozygous or compound heterozygous mutation in the KATNB1 gene on chromosome 16q21.
Identifier: DOID:0112236
Synonyms: KATNB1-RELATED CONDITION; LIS6; lissencephaly 6 with microcephaly
Parent terms: is a autosomal recessive disease; is a microlissencephaly; is a microcephaly
